# Waardenburg syndrome type 4C

Organism: Danio rerio
Source: Alliance of Genome Resources disease annotations
Evidence codes: IEA electronic annotation

A Waardenburg syndrome characterized by pigmentary abnormalities of the hair, skin, and eyes, congenital sensorineural hearing loss, and Hirschsprung disease that has material basis in heterozygous mutation in the SOX10 gene on chromosome 22q13.

Associated genes (1):
- sox10 (SRY-box transcription factor 10): implicated via orthology, IEA based on SOX10 (Hsa), Sox10 (Mmu)

Identifier: DOID:0110955
Synonyms: Waardenburg syndrome type IVC; WAARDENBURG SYNDROME WITH HIRSCHSPRUNG DISEASE, TYPE 4C; Waardenburg Syndrome With Hirschsprung Disease, Type 4c Waardenburg Syndrome, Type Ivc; WS4C
Parent terms: is a Waardenburg Syndrome Type 4
